Organism: Gallus gallus
Source: Gene Ontology annotations
Aspect: molecular function
Evidence codes: IEA electronic annotation

Genes annotated directly (2):
- NSUN4 (NOP2/Sun RNA methyltransferase family member 4): enables, IEA
- RPUSD4 (RNA pseudouridylate synthase domain containing 4): enables, IEA

GO term: mitochondrial ribosomal large subunit rRNA binding
Binding to a mitochondrial large ribosomal subunit RNA (LSU rRNA).
Identifier: GO:1990400
Synonyms: mitochondrial LSU rRNA binding
Parent terms: is a large ribosomal subunit rRNA binding
